Set: p190
Species: Homo sapiens
Database: Enrichr library Jensen TISSUES
Set type: genes or proteins expressed in a tissue or cell type
Resource: http://tissues.jensenlab.org/

Genes (11):
- ECT2 (epithelial cell transforming 2)
- MCF2 (MCF.2 cell line derived transforming sequence)
- AFF1 (ALF transcription elongation factor 1)
- STARD13 (StAR related lipid transfer domain containing 13)
- ARHGEF28 (Rho guanine nucleotide exchange factor 28)
- PBX1 (PBX homeobox 1)
- RUNX1 (RUNX family transcription factor 1)
- MYH11 (myosin heavy chain 11)
- BCR (BCR activator of RhoGEF and GTPase)
- RHOA (ras homolog family member A)
- CDC42 (cell division cycle 42)
